# Mental retardation X-linked nonspecific

Organism: Homo sapiens
Source: Enrichr library Rare Diseases AutoRIF Gene Lists
Set type: genes associated with a disease
Resource: https://amp.pharm.mssm.edu/geneshot/

Genes (65):
- DCP2 (decapping mRNA 2)
- ZMYM3 (zinc finger MYM-type containing 3)
- GAL (galanin and GMAP prepropeptide)
- TSPAN7 (tetraspanin 7)
- RPS6KA3 (ribosomal protein S6 kinase A3)
- FMR1 (fragile X messenger ribonucleoprotein 1)
- RHO (rhodopsin)
- NXF2 (nuclear RNA export factor 2)
- ATP7A (ATPase copper transporting alpha)
- L1CAM (L1 cell adhesion molecule)
- CDKL5 (cyclin dependent kinase like 5)
- UPF3B (UPF3B regulator of nonsense mediated mRNA decay)
- GK (glycerol kinase)
- GRIA3 (glutamate ionotropic receptor AMPA type subunit 3)
- AFF3 (ALF transcription elongation factor 3)
- CHM (CHM Rab escort protein)
- DLX5 (distal-less homeobox 5)
- HRAS (HRas proto-oncogene, GTPase)
- RAC1 (Rac family small GTPase 1)
- PAK3 (p21 (RAC1) activated kinase 3)
- NXF5 (nuclear RNA export factor 5)
- MECP2 (methyl-CpG binding protein 2)
- FOXG1 (forkhead box G1)
- GAMT (guanidinoacetate N-methyltransferase)
- CDKL3 (cyclin dependent kinase like 3)
- ARSL (arylsulfatase L)
- AFF1 (ALF transcription elongation factor 1)
- BGN (biglycan)
- POLE (DNA polymerase epsilon, catalytic subunit)
- TAT (tyrosine aminotransferase)
- DCPS (decapping enzyme, scavenger)
- EFNB1 (ephrin B1)
- ALAS2 (5'-aminolevulinate synthase 2)
- PTER (phosphotriesterase related)
- NLGN4X (neuroligin 4 X-linked)
- SLC6A8 (solute carrier family 6 member 8)
- AFF2 (ALF transcription elongation factor 2)
- CA1 (carbonic anhydrase 1)
- ARHGEF1 (Rho guanine nucleotide exchange factor 1)
- NR0B1 (nuclear receptor subfamily 0 group B member 1)
- PAFAH1B1 (platelet activating factor acetylhydrolase 1b regulatory subunit 1)
- SMS (spermine synthase)
- SHOX (SHOX homeobox)
- VCX (variable charge X-linked)
- STS (steroid sulfatase)
- TSPAN2 (tetraspanin 2)
- ARX (aristaless related homeobox)
- RPS6KA6 (ribosomal protein S6 kinase A6)
- DMD (dystrophin)
- IL1RAPL1 (interleukin 1 receptor accessory protein like 1)
- VCY (variable charge Y-linked)
- CYBB (cytochrome b-245 beta chain)
- CDC42 (cell division cycle 42)
- POU3F4 (POU class 3 homeobox 4)
- GDI1 (GDP dissociation inhibitor 1)
- ARHGEF6 (Rac/Cdc42 guanine nucleotide exchange factor 6)
- ATR (ATR checkpoint kinase)
- ATRX (ATRX chromatin remodeler)
- RHOA (ras homolog family member A)
- FGF13 (fibroblast growth factor 13)
- F9 (coagulation factor IX)
- MAOB (monoamine oxidase B)
- OPHN1 (oligophrenin 1)
- MAOA (monoamine oxidase A)
- AIDA (axin interactor, dorsalization associated)
